# Interchromatin granule

Organism: Homo sapiens
Source: Enrichr library Jensen COMPARTMENTS
Set type: proteins located in a subcellular compartment
Resource: http://compartments.jensenlab.org/

Genes (90):
- ABT1 (activator of basal transcription 1)
- ATE1 (arginyltransferase 1)
- CASC3 (CASC3 exon junction complex subunit)
- CBS (cystathionine beta-synthase)
- CCNC (cyclin C)
- CCNH (cyclin H)
- CDK8 (cyclin dependent kinase 8)
- CEACAM3 (CEA cell adhesion molecule 3)
- CLK1 (CDC like kinase 1)
- CNGA2 (cyclic nucleotide gated channel subunit alpha 2)
- CNGB1 (cyclic nucleotide gated channel subunit beta 1)
- COIL (coilin)
- CPSF6 (cleavage and polyadenylation specific factor 6)
- CXCL11 (C-X-C motif chemokine ligand 11)
- CYLD (CYLD lysine 63 deubiquitinase)
- DEK (DEK proto-oncogene)
- DNASE1 (deoxyribonuclease 1)
- DRD2 (dopamine receptor D2)
- EARS2 (glutamyl-tRNA synthetase 2, mitochondrial)
- EIF4A3 (eukaryotic translation initiation factor 4A3)
- EP300 (EP300 lysine acetyltransferase)
- ETFA (electron transfer flavoprotein subunit alpha)
- FBL (fibrillarin rRNA 2'-O-methyltransferase)
- FUS (FUS DNA/RNA binding protein)
- GGNBP1 (gametogenetin binding protein 1 (pseudogene))
- GTF3A (general transcription factor IIIA)
- HEXIM1 (HEXIM P-TEFb complex subunit 1)
- HMGN1 (high mobility group nucleosome binding domain 1)
- HMGN2 (high mobility group nucleosomal binding domain 2)
- HNRNPC (heterogeneous nuclear ribonucleoprotein C)
- HNRNPK (heterogeneous nuclear ribonucleoprotein K)
- HSPB1 (heat shock protein family B (small) member 1)
- HSPB2-C11orf52 (HSPB2-C11orf52 readthrough (NMD candidate))
- HSPB3 (heat shock protein family B (small) member 3)
- HTR1A (5-hydroxytryptamine receptor 1A)
- HTR2A (5-hydroxytryptamine receptor 2A)
- ITGA2 (integrin subunit alpha 2)
- KAT2B (lysine acetyltransferase 2B)
- KDM1A (lysine demethylase 1A)
- MAGOH (mago homolog, exon junction complex subunit)
- MAGOHB (mago homolog B, exon junction complex subunit)
- MEOX2 (mesenchyme homeobox 2)
- NCBP1 (nuclear cap binding protein subunit 1)
- NEAT1 (nuclear paraspeckle assembly transcript 1)
- NONO (non-POU domain containing octamer binding)
- NPB (neuropeptide B)
- NXF1 (nuclear RNA export factor 1)
- PABPN1 (poly(A) binding protein nuclear 1)
- PLCB1 (phospholipase C beta 1)
- PPP1CA (protein phosphatase 1 catalytic subunit alpha)
- PPP1CC (protein phosphatase 1 catalytic subunit gamma)
- PPP1R8 (protein phosphatase 1 regulatory subunit 8)
- PRAM1 (PML-RARA regulated adaptor molecule 1)
- PROCR (protein C receptor)
- PSPC1 (paraspeckle component 1)
- PTPA (protein phosphatase 2 phosphatase activator)
- RAE1 (ribonucleic acid export 1)
- RANBP2 (RAN binding protein 2)
- RARS1 (arginyl-tRNA synthetase 1)
- RARS2 (arginyl-tRNA synthetase 2, mitochondrial)
- RBBP8 (RB binding protein 8, endonuclease)
- RBM10 (RNA binding motif protein 10)
- RBM5 (RNA binding motif protein 5)
- RCC1 (regulator of chromosome condensation 1)
- REG1A (regenerating family member 1 alpha)
- RN7SK (RNA component of 7SK nuclear ribonucleoprotein)
- RNASE1 (ribonuclease A family member 1, pancreatic)
- SERPINB9 (serpin family B member 9)
- SLBP (stem-loop histone mRNA binding protein)
- SLC6A4 (solute carrier family 6 member 4)
- SMC5 (structural maintenance of chromosomes 5)
- SMC6 (structural maintenance of chromosomes 6)
- SNRPA (small nuclear ribonucleoprotein polypeptide A)
- SNRPE (small nuclear ribonucleoprotein polypeptide E)
- SRSF1 (serine and arginine rich splicing factor 1)
- SRSF6 (serine and arginine rich splicing factor 6)
- SSX1 (SSX family member 1)
- SSX2B (SSX family member 2B)
- STAT2 (signal transducer and activator of transcription 2)
- TBP (TATA-box binding protein)
- TCEA1 (transcription elongation factor A1)
- TCEA2 (transcription elongation factor A2)
- TCEA3 (transcription elongation factor A3)
- TIMM22 (translocase of inner mitochondrial membrane 22)
- TPH2 (tryptophan hydroxylase 2)
- TUG1 (taurine up-regulated 1)
- U2AF2 (U2 small nuclear RNA auxiliary factor 2)
- WARS1 (tryptophanyl-tRNA synthetase 1)
- WARS2 (tryptophanyl tRNA synthetase 2, mitochondrial)
- XAB2 (XPA binding protein 2)
